phosphatidylserine lysophospholipase A1 activity
Macaca mulatta, Gene Ontology annotations

Catalysis of the reaction: a 1-acyl-sn-glycero-3-phospho-L-serine + H2O = sn-glycero-3-phospho-L-serine + a fatty acid + H+.

Identifier: GO:0120560
Synonyms: phosphatidylserine lysophospholipase A1-type activity
Parent terms: is a lysophospholipase A1 activity
Aspect: molecular function
Evidence codes: IBA biological aspect of ancestor; IEA electronic annotation

Genes annotated directly (2):
- ABHD12B (abhydrolase domain containing 12B): enables, IBA
- ABHD12 (abhydrolase domain containing 12, lysophospholipase): enables, IEA; IBA
